# positive regulation of bone development

Organism: Macaca mulatta
Source: Gene Ontology annotations
Aspect: biological process
Evidence codes: IEA electronic annotation

Any process that activates or increases the frequency, rate or extent of bone development.

Genes annotated directly (1):
- TMEM119 (transmembrane protein 119): involved in, IEA

Identifier: GO:1903012
Synonyms: up regulation of bone development; up-regulation of bone development; upregulation of bone development
Parent terms: is a positive regulation of developmental process; is a positive regulation of multicellular organismal process; is a regulation of bone development
Regulates: positively regulates bone development
